# oocyte development (GO:0048599)

Organism: Caenorhabditis elegans
Source: WormEnrichr library GO Biological Process GeneRIF
Set type: genes linked to the term through PubMed papers that mention both

Genes (85):
abcf-3 abts-1 acs-4 alg-1 alg-2 ani-1 cacn-1 ccm-3 cdc-25.2 cdc-48.1 cdk-11.1 cdk-11.2 cdt-2 ced-3 ced-4 cnb-1 cpb-3 csr-1 cul-2 cyl-1 daf-16 daf-18 daf-2 egg-4 egg-5
egrh-1 elli-1 fem-3 fln-1 folt-1 fos-1 gck-1 gcn-1 gld-1 gld-2 glp-1 gsp-2 hrg-3 hsr-9 htas-1 ife-1 ist-1 jun-1 kcc-2 kin-18 klp-15 klp-16 klp-18 let-23 lin-15B
lin-41 mbk-2 mdl-1 mel-28 mel-46 mpk-1 nos-1 nos-2 oma-1 oma-2 pash-1 plc-1 pos-1 puf-8 rab-11.1 rei-1 rnp-8 sacy-1 sip-1 spd-1 spe-38 spe-41 sptf-3 toca-1 toca-2
top-2 tra-1 trd-1 utx-1 vbh-1 vha-19 vps-33.1 vps-33.2 wdr-5.1 zif-1
